Organism: Sus scrofa
Source: Gene Ontology annotations
Aspect: biological process
Evidence codes: IBA biological aspect of ancestor; IEA electronic annotation

Genes annotated directly (2):
- RAD9B (RAD9 checkpoint clamp component B): involved in, IBA
- RAD9A (RAD9 checkpoint clamp component A): involved in, IBA; IEA

Genes annotated directly: involved in, IEA (21):
MAPK14 BRCC3 GADD45A TNF BRCA2 HUS1 RHNO1 NET1 RAD1 CDKN1A RAD51AP1 BLM BARD1 CLOCK SPIDR INTS7 FIGNL1 LIG4 BABAM2 INO80 BRCA1

Further genes annotated to more specific terms (16):
- XRCC5 (X-ray repair cross complementing 5)
- SFRP2 (secreted frizzled related protein 2)
- RPL26 (ribosomal protein L26)
- XRCC6 (X-ray repair cross complementing 6)
- SFRP1 (secreted frizzled related protein 1)
- MAP3K20 (mitogen-activated protein kinase kinase kinase 20)
- TSPYL5 (TSPY like 5)
- EGR1 (early growth response 1)
- NIPBL (NIPBL cohesin loading factor)
- ATM (ATM serine/threonine kinase)
- TMEM109 (transmembrane protein 109)
- YAP1 (Yes1 associated transcriptional regulator)
- ATR (ATR serine/threonine kinase)
- HSF1 (heat shock transcription factor 1)
- WRN (WRN RecQ like helicase)
- MDM2 (MDM2 proto-oncogene)

GO term: cellular response to ionizing radiation
Any process that results in a change in state or activity of a cell (in terms of movement, secretion, enzyme production, gene expression, etc.) as a result of a ionizing radiation stimulus. Ionizing radiation is radiation with sufficient energy to remove electrons from atoms and may arise from spontaneous decay of unstable isotopes, resulting in alpha and beta particles and gamma rays. Ionizing radiation also includes X-rays.
Identifier: GO:0071479
Synonyms: cellular response to ionising radiation; cellular response to ionizing radiation stimulus
Parent terms: is a response to ionizing radiation; is a cellular response to radiation
Child terms with annotated genes: cellular response to gamma radiation (13); cellular response to X-ray (4)
